Organism: Homo sapiens
Source: Gene Ontology annotations
Aspect: cellular component
Evidence codes: IDA direct assay; IEA electronic annotation; IPI physical interaction

Genes annotated directly (2):
- HEXB (hexosaminidase subunit beta): part of, IPI PMID:16698036; IEA
- HEXA (hexosaminidase subunit alpha): part of, IDA PMID:11707436; IPI PMID:16698036; IEA

GO term: beta-N-acetylhexosaminidase complex
A protein complex which is capable of beta-N-acetylhexosaminidase activity.
Identifier: GO:1905379
Parent terms: is a catalytic complex
